Organism: Homo sapiens
Source: Enrichr library Transcription Factor PPIs
Set type: proteins that physically interact with the named protein or belong to its complex

Genes (70):
- AGXT (alanine--glyoxylate aminotransferase)
- ATM (ATM serine/threonine kinase)
- BTRC (beta-transducin repeat containing E3 ubiquitin protein ligase)
- CBFB (core-binding factor subunit beta)
- CBX2 (chromobox 2)
- CBX4 (chromobox 4)
- CBX6 (chromobox 6)
- CBX7 (chromobox 7)
- CBX8 (chromobox 8)
- CDC6 (cell division cycle 6)
- CDKN2A (cyclin dependent kinase inhibitor 2A)
- CENPA (centromere protein A)
- CEP126 (centrosomal protein 126)
- CSNK2A1 (casein kinase 2 alpha 1)
- CSNK2B (casein kinase 2 beta)
- CUL3 (cullin 3)
- DNMT3B (DNA methyltransferase 3 beta)
- E2F6 (E2F transcription factor 6)
- EED (embryonic ectoderm development)
- ELAVL1 (ELAV like RNA binding protein 1)
- EZH2 (enhancer of zeste 2 polycomb repressive complex 2 subunit)
- FOXS1 (forkhead box S1)
- GATA3 (GATA binding protein 3)
- GATA6 (GATA binding protein 6)
- H2AC18 (H2A clustered histone 18)
- H2AC20 (H2A clustered histone 20)
- H2AX (H2A.X variant histone)
- HSPA4 (heat shock protein family A (Hsp70) member 4)
- IMMT (inner membrane mitochondrial protein)
- KAT5 (lysine acetyltransferase 5)
- KDM2B (lysine demethylase 2B)
- LRIF1 (ligand dependent nuclear receptor interacting factor 1)
- MAPKAPK3 (MAPK activated protein kinase 3)
- PARP1 (poly(ADP-ribose) polymerase 1)
- PCGF3 (polycomb group ring finger 3)
- PCGF6 (polycomb group ring finger 6)
- PHC1 (polyhomeotic homolog 1)
- PHC2 (polyhomeotic homolog 2)
- PHC3 (polyhomeotic homolog 3)
- PRKDC (protein kinase, DNA-activated, catalytic subunit)
- PTEN (phosphatase and tensin homolog)
- PTN (pleiotrophin)
- RIF1 (replication timing regulatory factor 1)
- RING1 (ring finger protein 1)
- RNF114 (ring finger protein 114)
- RNF2 (ring finger protein 2)
- RPS27A (ribosomal protein S27a)
- RUNX1 (RUNX family transcription factor 1)
- RYBP (RING1 and YY1 binding protein)
- SCMH1 (Scm polycomb group protein homolog 1)
- SLC11A1 (solute carrier family 11 member 1)
- SMARCA5 (SNF2 related chromatin remodeling ATPase 5)
- SOCS2 (suppressor of cytokine signaling 2)
- SPOP (speckle type BTB/POZ protein)
- SUZ12 (SUZ12 polycomb repressive complex 2 subunit)
- TOP2A (DNA topoisomerase II alpha)
- TP53 (tumor protein p53)
- TRIM27 (tripartite motif containing 27)
- TRIM74 (tripartite motif containing 74)
- TRIM8 (tripartite motif containing 8)
- TUSC3 (tumor suppressor candidate 3)
- UBC (ubiquitin C)
- UBE2D3 (ubiquitin conjugating enzyme E2 D3)
- UBE2I (ubiquitin conjugating enzyme E2 I)
- USP11 (ubiquitin specific peptidase 11)
- USP7 (ubiquitin specific peptidase 7)
- VPS11 (VPS11 core subunit of CORVET and HOPS complexes)
- XRCC5 (X-ray repair cross complementing 5)
- YAF2 (YY1 associated factor 2)
- ZBTB16 (zinc finger and BTB domain containing 16)

Gene list: BMI1
